dopamine neurotransmitter receptor activity, coupled via Gs
Macaca mulatta, Gene Ontology annotations

Combining with the neurotransmitter dopamine and activating adenylate cyclase via coupling to Gs to initiate a change in cell activity.

Identifier: GO:0001588
Parent terms: is a dopamine neurotransmitter receptor activity
Aspect: molecular function
Evidence codes: IBA biological aspect of ancestor; IEA electronic annotation

Genes annotated directly (2):
- DRD1 (dopamine receptor D1): enables, IEA; IBA
- DRD5 (dopamine receptor D5): enables, IBA; IEA
